# 5'-3' RNA exonuclease activity

Organism: Dictyostelium discoideum
Source: Gene Ontology annotations
Aspect: molecular function
Evidence codes: IBA biological aspect of ancestor; IEA electronic annotation

Catalysis of the sequential cleavage of mononucleotides from a free 5' terminus of an RNA molecule.

Genes annotated directly (1):
- xrn2 (5'-3' exoribonuclease): enables, IEA; IBA

Genes annotated directly: enables, IBA (6):
- cpsf3 (DNA repair metallo-beta-lactamase domain-containing protein)
- DDB_G0272997 (hypothetical protein)
- DDB_G0288779 (hypothetical protein)
- DDB_G0289921 (hypothetical protein)
- DDB_G0293864 (hypothetical protein)
- xrn1 (5'-3' exoribonuclease)

Identifier: GO:0004534
Synonyms: 5'-3' exoribonuclease activity
Parent terms: is a 5'-3' exonuclease activity; is a RNA exonuclease activity, producing 5'-phosphomonoesters
